Transcription factor: HIC2 (HIC ZBTB transcriptional repressor 2)
Species: Homo sapiens
Database: ChEA3 tissue library, breast
Content: genes co-expressed with the factor in samples of this tissue

Co-expressed genes (300):
RPL3P1, OR10X1, CTD-3073N11.7, IGKV3-34, IGKV3D-34, PKP4P1, OR52L1, RP11-188P8.3, RP11-861L17.2, AC073465.2, TAS2R41, AC000362.1, RP11-466G12.2, AC005033.6, MYO5BP1, RP11-575C1.1, RP11-275A14.1, NODAL, MTND1P31, SLC35G6, AC062016.1, AC084290.2, GNAI2P2, PPP1R26P3, RP11-707E21.1,
RP11-343C2.10, SLC7A15P, MTND5P3, RP11-144M17.1, RP11-63N3.2, MAGEA13P, IGHV3OR16-12, RP11-129H15.1, TSSK4, SNX18P5, RP11-109L13.1, ABCC12, SNRPGP16, MYO5BP3, TEDDM2P, RP5-930J4.5, RPL36AP13, MTND2P25, RP11-311P8.2, FCF1P9, PPP1R26P5, FSHR, RPL26P35, RP4-736I12.1, RP11-201K10.3,
C3orf85, SUB1P4, CORO7, MYO5BP2, OR51B8P, RPL6P8, TRBV7-1, IMPDH1P10, RP11-775B15.3, EIF3IP1, DNAJC18, SH2D6, OR1D4, PARD6A, PEBP1P3, RP11-597A11.3, OR7E130P, RPL17P40, PPP1R26P1, RP11-762J3.1, SDAD1P2, LRRN4, LYZL6, RPL18P13, RP11-642D6.1,
AK6P2, NACAP6, DNTT, EQTN, RP11-337C18.4, IFFO1, NANOGP8, KCNA4, AC139103.1, FAM231A, RP11-457D20.2, GLYCAM1, RP1-209B5.2, UBAP1, RP11-107C16.2, OR5P2, SSU72P1, AC068491.3, RP11-452K20.1, IFT52, GARIN3, RP11-166J22.1, RP3-492P14.2, OR7A11P, NBPF22P,
PNLDC1, RPL7P3, HECA, OR11H13P, AC005943.2, UBE2H, NONO, TDGP1, ASS1P2, CH17-128G5.1, RP11-1267H10.2, SLC25A31, OR5BK1P, KYAT1, NPAP1P4, RP11-548N1.1, MRPL42P6, SLC9A3P1, ZPBP, RP11-51C14.1, RP11-434H6.2, MAP1LC3B, RPL30P1, DOK4, KCTD16,
OR5M9, S100Z, RP11-294C11.8, CTA-150C2.20, SPATA19, KRT18P26, RP11-448N11.3, RP11-317B17.3, LGALS13, RP11-122L4.2, RP11-468N14.11, HAS1, AC010967.1, RBM11P1, OR4A9P, NR1D2, SLC6A6, PTGER4P3, OR6M3P, DUS4L, RP11-436J20.1, RP11-694I15.7, AC006366.3, VPREB3, FOXD4L1,
MED29, RP11-49C9.2, RP11-325P15.2, TMPRSS5, PSMC1P10, CYP4F10P, LAT, ZNF804B, NDUFS5P4, SVOPL, OR13C9, DEDD, PRDM16, OR4M1, RIMKLA, PSMC1P8, FADS2B, KCNH4, PCSK7, PLPPR1, PAX7, GCNT1P5, FBP2P1, RP11-167N24.3, LRGUK,
CYP2B6, OR6U2P, ZNF764, GLULP5, MTCO3P8, ZNF487, MTATP6P18, MTCO1P24, PRF1, ZNF155, OR5M11, BP-21201H5.1, NME9, DVL2, GSTZ1, RP11-407P15.2, FTHL18P, RP11-654F3.1, SLC26A11, CDK5R1, EXOC5, JCHAINP1, MPPED2, GHRL, AC006026.1,
FOXD4L4, HSD17B3, AC213203.1, TIMM44, STAG3, ACD, MAML3, HMGB3P10, NAT16, RP11-114H24.4, NUDT2, JMJD6, CXXC1, RSPH10B, COXFA4P2, CCDC73, FCGR2B, AC013268.4, VN1R80P, OR52S1P, FAM53A, RP11-142L1.3, RP11-1070B7.1, MTND4LP18, FHIP1B,
SUMO1P2, RP11-137F15.1, TACR2, SNX32, GDF9, GARIN1B, FAM3A, TAF1L, RP11-65E22.2, RP11-400K9.2, OR10G1P, QRSL1P3, UBE2O, UBE2F-SCLY, CTD-2146O16.1, TAAR1, ARID3B, FARSBP1, PLIN5, WBP1LP8, ADAM30, RP11-126O22.7, AC005281.1, SPINK13, ULK4P1,
C19orf44, CASS4, ATP8B5P, RP4-814D15.1, FOXD4L3, FAM209B, RP11-61L23.2, ZSCAN25, CTNNA2, RAB6C-AS1, LMO7DN, ARHGAP45, RP11-366M4.11, AC093107.7, LLFOS-48D6.2, RP11-49K24.9, DYDC1, RALGDS, RP11-550C4.4, ZNF563, MVB12B, DRC11L, RP11-364M6.1, RBM4B, AC004980.10,
RNF216P1, IKZF1, OR9N1P, PRKCE, PABIR1, KRT18P31, SLC26A5, IL6STP1, SNX18P12, OTX2P1, TMPRSS11B, FP325317.1, RP11-50B3.1, LHX3, TPRKBP1, AC009541.1, FGF22, RP11-362I1.2, IL12B, PVRIG, RP5-827C21.1, RP11-81B23.1, RP11-501H19.2, LA16C-60G3.7, ACAP1
